# K cell

Organism: Caenorhabditis elegans
Source: Alliance of Genome Resources curated wild-type expression

Rectal cell, postembryonic blast cell

Genes expressed here (17):
- bus-1 (Acyltransferase): (Nematoda Life Stage, in situ reporter) PMID:19035336
- sem-4 (Spalt-like protein sem-4): (Nematoda Life Stage, in situ reporter) PMID:18308937
- lin-3 (EGF-like domain-containing protein;Protein lin-3): (Nematoda Life Stage, in situ reporter) PMID:10074449
- hst-3.1 (Sulfotransferase domain-containing protein): (Nematoda Life Stage, in situ reporter) PMID:23451335
- pezo-1 (Piezo-type mechanosensitive ion channel component 1): (Nematoda Life Stage, in situ reporter) PMID:35100363
- dpy-23 (AP-2 complex subunit mu): (Nematoda Life Stage, in situ reporter) PMID:18160346
- pal-1 (Homeobox protein pal-1): (Nematoda Life Stage, immunohistochemistry) PMID:11133155
- egl-20 (Protein Wnt): (Nematoda Life Stage, RNA in situ) PMID:21653614; (Nematoda Life Stage, in situ reporter) PMID:10619031; 2 more
- sox-2 (HMG box domain-containing protein;Transcription factor sox-2): (Nematoda Life Stage, RNA in situ) PMID:26153233
- lin-48 (Transcription factor ovo-like homolog lin-48): (Nematoda Life Stage, in situ reporter) PMID:11532910
- egl-5 (Homeobox protein egl-5): (Nematoda Life Stage, in situ reporter) PMID:8101474; (Nematoda Life Stage, immunohistochemistry) PMID:10049576
- daf-6 (SSD domain-containing protein): (Nematoda Life Stage, in situ reporter) PMID:15935778
- pha-4 (Defective pharyngeal development protein 4): (Nematoda Life Stage, in situ reporter) PMID:18587405; (Nematoda Life Stage, immunohistochemistry) PMID:9649499
- ceh-6 (Homeobox protein ceh-6): (Nematoda Life Stage, immunohistochemistry) PMID:11171402
- cdh-10 (Cadherin domain-containing protein): (Nematoda Life Stage, in situ reporter) PMID:14512020
- cdh-3 (Cadherin-3): (Nematoda Life Stage, in situ reporter) PMID:10511553
- peb-1 (FLYWCH-type zinc finger-containing protein peb-1): (Nematoda Life Stage, immunohistochemistry) PMID:15581870

Identifier: WBbt:0004499
Parent terms: is a blast cell; is a rectal epithelial cell
